Monocytes, Adipose
Mus musculus, singleCellBase

Papers: Netrin-1 Alters Adipose Tissue Macrophage Fate and Function in Obesity
Tissue: Adipose

Markers, PMID 31428465 (2):
- Hp (haptoglobin)
- Ly6c2 (lymphocyte antigen 6 family memberC2)
